Organism: Homo sapiens
Source: Harmonizome dataset HPO Gene-Disease Associations
Set type: phenotype
Association: gene-phenotype associations by mapping disease genes to disease phenotypes
Measurement: association by data aggregation

Genes (107):
- AHI1 (Abelson helper integration site 1)
- COL4A1 (collagen type IV alpha 1 chain)
- RNU4ATAC (RNA, U4atac small nuclear)
- RXYLT1 (ribitol xylosyltransferase 1)
- SACS (sacsin molecular chaperone)
- EVC (EvC ciliary complex subunit 1)
- BUB1 (BUB1 mitotic checkpoint serine/threonine kinase)
- WASHC5 (WASH complex subunit 5)
- OPHN1 (oligophrenin 1)
- TMEM67 (transmembrane protein 67)
- AP1S2 (adaptor related protein complex 1 subunit sigma 2)
- PHGDH (phosphoglycerate dehydrogenase)
- CPLANE1 (ciliogenesis and planar polarity effector complex subunit 1)
- CEP57 (centrosomal protein 57)
- B3GNT1
- H19 (H19 imprinted maternally expressed transcript)
- WDPCP (WD repeat containing planar cell polarity effector)
- SMARCA4 (SWI/SNF related BAF chromatin remodeling complex subunit ATPase 4)
- POMK (protein O-mannose kinase)
- ALX4 (ALX homeobox 4)
- ARID1B (AT-rich interaction domain 1B)
- SOX11 (SRY-box transcription factor 11)
- MPL (MPL proto-oncogene, thrombopoietin receptor)
- SMARCE1 (SWI/SNF related BAF chromatin remodeling complex subunit E1)
- INPP5E (inositol polyphosphate-5-phosphatase E)
- PSAT1 (phosphoserine aminotransferase 1)
- CRPPA (CDP-L-ribitol pyrophosphorylase A)
- CEP290 (centrosomal protein 290)
- LARGE1 (LARGE xylosyl- and glucuronyltransferase 1)
- EPG5 (ectopic P-granules 5 autophagy tethering factor)
- POMT2 (protein O-mannosyltransferase 2)
- B9D1 (B9 domain containing 1)
- L1CAM (L1 cell adhesion molecule)
- CEP164 (centrosomal protein 164)
- ZNF423 (zinc finger protein 423)
- HYLS1 (HYLS1 centriolar and ciliogenesis associated)
- KIF1A (kinesin family member 1A)
- MVK (mevalonate kinase)
- GLI3 (GLI family zinc finger 3)
- PLG (plasminogen)
- NEK1 (NIMA related kinase 1)
- BMP4 (bone morphogenetic protein 4)
- KCNQ1OT1 (KCNQ1 opposite strand/antisense transcript 1)
- FKTN (fukutin)
- POMT1 (protein O-mannosyltransferase 1)
- SRD5A3 (steroid 5 alpha-reductase 3)
- RPE65 (retinoid isomerohydrolase RPE65)
- LAMA1 (laminin subunit alpha 1)
- GPC3 (glypican 3)
- FLVCR2 (FLVCR choline and putative heme transporter 2)
- CCDC22 (CCC complex scaffolding subunit CCDC22)
- TCTN2 (tectonic family member 2)
- KIF7 (kinesin family member 7)
- TSEN54 (tRNA splicing endonuclease subunit 54)
- HRAS (HRas proto-oncogene, GTPase)
- KRAS (KRas proto-oncogene, GTPase)
- TUBA1A (tubulin alpha 1a)
- NPHP1 (nephrocystin 1)
- FOXC1 (forkhead box C1)
- ARID1A (AT-rich interaction domain 1A)
- TMEM231 (transmembrane protein 231)
- NPHP3 (nephrocystin 3)
- DOK7 (docking protein 7)
- ASXL1 (ASXL transcriptional regulator 1)
- BUB1B (BUB1 mitotic checkpoint serine/threonine kinase B)
- IFT172 (intraflagellar transport 172)
- ATP6V0A2 (ATPase H+ transporting V0 subunit a2)
- ATR (ATR checkpoint kinase)
- TRAPPC9 (trafficking protein particle complex subunit 9)
- EBP (EBP cholestenol delta-isomerase)
- DHCR7 (7-dehydrocholesterol reductase)
- B9D2 (B9 domain containing 2)
- FKRP (fukutin related protein)
- GRM1 (glutamate metabotropic receptor 1)
- TSEN34 (tRNA splicing endonuclease subunit 34)
- BUB3 (BUB3 mitotic checkpoint protein)
- WDR81 (WD repeat domain 81)
- EVC2 (EvC ciliary complex subunit 2)
- CHD7 (chromodomain helicase DNA binding protein 7)
- POMGNT1 (protein O-linked mannose N-acetylglucosaminyltransferase 1 (beta 1,2-))
- PIEZO2 (piezo type mechanosensitive ion channel component 2)
- CC2D2A (coiled-coil and C2 domain containing 2A)
- MKS1 (MKS transition zone complex subunit 1)
- FTO (FTO alpha-ketoglutarate dependent dioxygenase)
- NSD1 (nuclear receptor binding SET domain protein 1)
- TMEM138 (transmembrane protein 138)
- RBM10 (RNA binding motif protein 10)
- ITPR1 (inositol 1,4,5-trisphosphate receptor type 1)
- RPGRIP1 (RPGR interacting protein 1)
- B4GALT1 (beta-1,4-galactosyltransferase 1)
- TCTN1 (tectonic family member 1)
- TMEM237 (transmembrane protein 237)
- CDKN1C (cyclin dependent kinase inhibitor 1C)
- TFAP2A (transcription factor AP-2 alpha)
- NRAS (NRAS proto-oncogene, GTPase)
- OFD1 (OFD1 centriole and centriolar satellite protein)
- SEMA3E (semaphorin 3E)
- RAPSN (receptor associated protein of the synapse)
- SMARCB1 (SWI/SNF related BAF chromatin remodeling complex subunit B1)
- GPC4 (glypican 4)
- TMEM216 (transmembrane protein 216)
- CACNA1A (calcium voltage-gated channel subunit alpha1 A)
- RPGRIP1L (RPGRIP1 like)
- TBC1D24 (TBC1 domain family member 24)
- POMGNT2 (protein O-linked mannose N-acetylglucosaminyltransferase 2 (beta 1,4-))
- QARS
- B3GALNT2 (beta-1,3-N-acetylgalactosaminyltransferase 2)

Set: abnormality of the cerebellar vermis
An anomaly of the vermis of cerebellum. (Human Phenotype Ontology, HP_0002334)
Link: http://compbio.charite.de/hpoweb/showterm?id=HP:0002334
